Organism: Homo sapiens
Source: Gene Ontology annotations
Aspect: biological process
Further genes annotated only to more specific terms: 1085
Evidence codes: IBA biological aspect of ancestor; IDA direct assay; IEA electronic annotation; IGI genetic interaction; IMP mutant phenotype; ISS sequence or structural similarity; NAS non-traceable author statement; TAS traceable author statement

Genes annotated directly (127):
- EP400 (E1A binding protein p400): involved in, NAS PMID:14966270
- FBXL7 (F-box and leucine rich repeat protein 7): involved in, NAS PMID:25654763
- ACTL6A (actin like 6A): involved in, NAS PMID:14966270
- TOMM70 (translocase of outer mitochondrial membrane 70): involved in, IDA PMID:25609812
- TNFRSF25 (TNF receptor superfamily member 25): involved in, NAS PMID:9114039
- ETS1 (ETS proto-oncogene 1, transcription factor): involved in, IDA PMID:9266972
- DYNAP (dynactin associated protein): involved in, IDA PMID:20978158; IBA
- TARDBP (TAR DNA binding protein): involved in, IMP PMID:18305152
- CUL1 (cullin 1): involved in, NAS PMID:25654763
- BCAR1 (BCAR1 scaffold protein, Cas family member): involved in, TAS PMID:11607844
- ACTB (actin beta): involved in, NAS PMID:14966270
- CDK11A (cyclin dependent kinase 11A): involved in, NAS PMID:17516030
- MORF4L2 (mortality factor 4 like 2): involved in, NAS PMID:14966270
- ATM (ATM serine/threonine kinase): involved in, TAS
- CREB3 (cAMP responsive element binding protein 3): involved in, IDA PMID:16940180
- TGM2 (transglutaminase 2): involved in, IDA PMID:9252372
- ZBTB7A (zinc finger and BTB domain containing 7A): involved in, IMP PMID:24514149
- ING3 (inhibitor of growth family member 3): involved in, NAS PMID:14966270
- CALR (calreticulin): involved in, TAS PMID:16130169
- APEX1 (apurinic/apyrimidinic endodeoxyribonuclease 1): involved in, IDA PMID:19934257
- IFT57 (intraflagellar transport 57): acts upstream of or within, IDA PMID:11788820
- BCL2L11 (BCL2 like 11): involved in, IDA PMID:18209102; TAS (part of cellular response to glucocorticoid stimulus) PMID:20371704
- XIAP (X-linked inhibitor of apoptosis): acts upstream of negative effect, IDA PMID:11865055
- SKP1 (S-phase kinase associated protein 1): involved in, NAS PMID:25654763
- SLK (STE20 like kinase): involved in, IDA PMID:22203681; IBA
- FAS (Fas cell surface death receptor): involved in, NAS PMID:7533181
- FBXO10 (F-box protein 10): involved in, IMP PMID:23431138; IBA
- SKP2 (S-phase kinase associated protein 2): acts upstream of or within, IDA PMID:23277542
- GLS2 (glutaminase 2): acts upstream of or within, IMP PMID:20351271
- HS1BP3 (HCLS1 binding protein 3): involved in, IMP PMID:21699750
- BAX (BCL2 associated X, apoptosis regulator): involved in, IDA PMID:25609812; IEA
- PHB1 (prohibitin 1): involved in, TAS PMID:16130169
- LCMT1 (leucine carboxyl methyltransferase 1): acts upstream of or within, IMP PMID:17724024
- CUL4B (cullin 4B): involved in, NAS PMID:33898171
- ACTN2 (actinin alpha 2): involved in, NAS PMID:16807302
- EPC2 (enhancer of polycomb 2): involved in, NAS PMID:14966270
- APAF1: involved in, TAS PMID:10441496; IEA
- RPS3 (ribosomal protein S3): involved in, IMP (has input UniProtKB:Q9JHK1; has input UniProtKB:P55213) PMID:20605787
- TP53 (tumor protein p53): acts upstream of or within, IDA PMID:14744935 | involved in, IBA
- BIRC3 (baculoviral IAP repeat containing 3): involved in, IMP PMID:21737330; IEA
- CCNL1 (cyclin L1): involved in, NAS PMID:17516030
- NTF3 (neurotrophin 3): acts upstream of or within, IGI with UniProtKB:Q6VNS1 PMID:23954828
- RBX1 (ring-box 1): involved in, NAS PMID:25654763; NAS PMID:33898171
- TRIM24 (tripartite motif containing 24): involved in, IMP PMID:19556538
- SEPTIN4 (septin 4): involved in, NAS PMID:11146656
- BIRC2 (baculoviral IAP repeat containing 2): involved in, NAS PMID:19153467; IMP PMID:21737330; IEA
- IRF3 (interferon regulatory factor 3): involved in, IDA PMID:25609812
- MALT1 (MALT1 paracaspase): acts upstream of or within, IDA PMID:12819136
- SERPINB3 (serpin family B member 3): involved in, TAS PMID:21576355
- ACTN4 (actinin alpha 4): involved in, NAS PMID:16807302
- LGALS1 (galectin 1): involved in, TAS PMID:16130169
- CTSB (cathepsin B): involved in, TAS PMID:16130169
- MBTD1 (mbt domain containing 1): involved in, NAS PMID:14966270
- MCL1 (MCL1 apoptosis regulator, BCL2 family member): involved in, IDA PMID:18209102; IEA
- ACER2 (alkaline ceramidase 2): involved in, IMP PMID:26943039; IMP PMID:28294157; IMP PMID:29229990
- NF2 (NF2, moesin-ezrin-radixin like (MERLIN) tumor suppressor): involved in, IMP PMID:21167305
- MRGBP (MRG domain binding protein): involved in, NAS PMID:14966270
- DAPK3 (death associated protein kinase 3): involved in, TAS PMID:16756490; IEA
- DAPK1 (death associated protein kinase 1): involved in, TAS PMID:16756490; IEA
- DIABLO (diablo IAP-binding mitochondrial protein): involved in, NAS PMID:19153467
- ACTN1 (actinin alpha 1): involved in, NAS PMID:16807302
- MEAF6 (MYST/Esa1 associated factor 6): involved in, NAS PMID:14966270
- CCNL2 (cyclin L2): involved in, NAS PMID:17516030
- RUVBL2 (RuvB like AAA ATPase 2): involved in, NAS PMID:14966270
- VCP (valosin containing protein): involved in, TAS PMID:16130169
- YEATS4 (YEATS domain containing 4): involved in, NAS PMID:14966270
- KHDRBS1 (KH RNA binding domain containing, signal transduction associated 1): involved in, IMP PMID:36537190
- HIP1 (huntingtin interacting protein 1): acts upstream of or within, IDA PMID:11788820 | involved in, IBA
- NOP53 (NOP53 ribosome biogenesis factor): involved in, IMP PMID:21167305
- BRMS1 (BRMS1 transcriptional repressor and anoikis regulator): involved in, IDA PMID:17000776
- NAIP (NLR family apoptosis inhibitory protein): acts upstream of negative effect, IDA PMID:11865055 | involved in, IBA; IEA
- HSP90AA1 (heat shock protein 90 alpha family class A member 1): involved in, IDA PMID:25609812
- RTKN (rhotekin): involved in, IDA PMID:15480428
- TNFRSF10B (TNF receptor superfamily member 10b): involved in, NAS PMID:10549288
- IKZF3 (IKAROS family zinc finger 3): involved in, IMP PMID:10369681
- STK26 (serine/threonine kinase 26): involved in, IDA PMID:11741893
- RUVBL1 (RuvB like AAA ATPase 1): involved in, NAS PMID:14966270
- NAE1 (NEDD8 activating enzyme E1 subunit 1): involved in, IMP PMID:10722740; IDA PMID:14557245
- CD3E (CD3 epsilon subunit of T-cell receptor complex): involved in, NAS PMID:12567487
- MORF4L1 (mortality factor 4 like 1): involved in, NAS PMID:14966270
- MAGED1 (MAGE family member D1): involved in, TAS PMID:15930293
- BIK (BCL2 interacting killer): involved in, IDA PMID:16697956; IEA
- PHLPP1 (PH domain and leucine rich repeat protein phosphatase 1): involved in, IDA PMID:20513427
- FLT3 (fms related receptor tyrosine kinase 3): involved in, TAS PMID:19549778
- RAF1 (Raf-1 proto-oncogene, serine/threonine kinase): involved in, TAS PMID:21779496
- DAPK2 (death associated protein kinase 2): involved in, TAS PMID:16756490; IEA
- STAT1 (signal transducer and activator of transcription 1): involved in, TAS PMID:12108949
- MADD (MAP kinase activating death domain): involved in, IMP PMID:11577081; IBA
- LRP8 (LDL receptor related protein 8): involved in, ISS
- ACTN3 (actinin alpha 3): involved in, NAS PMID:16807302
- CITED1 (Cbp/p300 interacting transactivator with ED-rich tail 1): involved in, IDA PMID:21172805
- BCL2L2 (BCL2 like 2): involved in, IDA PMID:16697956; IEA
- HAX1 (HCLS1 associated protein X-1): involved in, TAS PMID:24522549
- TOX3 (TOX high mobility group box family member 3): involved in, IDA PMID:21172805
- BCL3 (BCL3 transcription coactivator): involved in, IDA PMID:16732314
- PLSCR3 (phospholipid scramblase 3): involved in, IMP PMID:14573790; IMP PMID:18358005; IMP PMID:18491232
- RTN4 (reticulon 4): involved in, NAS PMID:11126360
- FBXL18 (F-box and leucine rich repeat protein 18): involved in, NAS PMID:25654763
- DDX42 (DEAD-box helicase 42): involved in, IMP PMID:19377511
- RSL1D1 (ribosomal L1 domain containing 1): involved in, IDA PMID:18678645
- KAT5 (lysine acetyltransferase 5): involved in, NAS PMID:14966270
- NME1 (NME/NM23 nucleoside diphosphate kinase 1): involved in, TAS PMID:16130169
- EPC1 (enhancer of polycomb 1): involved in, NAS PMID:14966270
- VPS72 (vacuolar protein sorting 72 homolog): involved in, NAS PMID:14966270
- CUL4A (cullin 4A): involved in, NAS PMID:33898171
- PLK5 (polo like kinase 5 (inactive)): involved in, IMP PMID:21245385
- CDK11B (cyclin dependent kinase 11B): involved in, NAS PMID:17516030
- GAS1 (growth arrest specific 1): involved in, ISS
- CDK5 (cyclin dependent kinase 5): involved in, TAS PMID:21473899
- SIRT1 (sirtuin 1): involved in, IMP PMID:19934257
- TRAF2 (TNF receptor associated factor 2): involved in, IDA PMID:11907583; IEA
- BIRC7 (baculoviral IAP repeat containing 7): acts upstream of negative effect, IDA PMID:11865055 | involved in, IEA
- DMAP1 (DNA methyltransferase 1 associated protein 1): involved in, NAS PMID:14966270
- BRD8 (bromodomain containing 8): involved in, NAS PMID:14966270
- ALPK2 (alpha kinase 2): involved in, IMP PMID:22641666
- TPT1 (tumor protein, translationally-controlled 1): involved in, NAS PMID:15162379
- PDCD5 (programmed cell death 5): involved in, IMP PMID:16374546
- ALK (ALK receptor tyrosine kinase): involved in, TAS PMID:19459784
- DCAF10 (DDB1 and CUL4 associated factor 10): involved in, NAS PMID:33898171
- TRRAP (transformation/transcription domain associated protein): involved in, NAS PMID:14966270
- RBM25 (RNA binding motif protein 25): involved in, IDA PMID:18663000
- DDB1 (damage specific DNA binding protein 1): involved in, NAS PMID:33898171
- CXCL10 (C-X-C motif chemokine ligand 10): involved in, IDA PMID:22652417
- PRDX2 (peroxiredoxin 2): involved in, IMP PMID:12943237
- TNFSF9 (TNF superfamily member 9): involved in, TAS PMID:8088337
- BEX2 (brain expressed X-linked 2): involved in, IDA PMID:19711341; IBA
- SOX9 (SRY-box transcription factor 9): involved in, ISS

Genes annotated directly: involved in, IBA (35):
USP17L6P, USP42, TP73, ANP32CP, JAK3, MOAP1, USP17L7, JAK2, HIP1R, ANP32A, USP17L12, ANP32B, USP17L10, ANP32E, USP17L20, USP17L19, USP17L3, CLU, USP17L1, USP17L2, USP17L8, AGT, USP17L5, USP36, USP17L4,
USP17L21, PINK1, TP63, USP17L18, USP17L24, USP17L22, USP17L17, USP17L13, USP17L15, USP17L11

Genes annotated directly: involved in, IEA (80):
AGTR2, APOE, ARRB1, ATF4, ATF5, ATG7, BAG6, BAK1, BCL10, BCL2, BCL2A1, BCL2L1, BCL2L10, BCL2L12, BCL2L13, BCL2L14, BCL2L15, BCL6, BID, BOK, CAAP1, CARD10, CARD11, CARD14, CARD16,
CARD17P, CARD18, CARD6, CARD8, CARD9, CASP1, CASP10, CASP12, CASP2, CASP4, CASP5, CASP8, CASP9, CD44, CFLAR, CRADD, CREB1, DEDD, DEDD2, DFFA, DLG5, FADD, FATE1, GSK3B, HNRNPK,
HRK, IGF2R, LRP6, NLRC4, NLRP1, NOD1, NOD2, NOL3, NOTCH2, PCGEM1, PEA15, PPP1R13B, PRKCD, PYCARD, RARA, RASSF6, RIPK2, SFRP2, SPHK1, SPHK2, TIPE1, TIPE2, TIPE3, TNFAIP8, TP53BP2,
TRAF1, TRAF3, TRAF4, TRAF5, TRAF6

Genes annotated directly: involved in, ISS; IEA (4):
- AKT1 (AKT serine/threonine kinase 1)
- AKT1S1 (AKT1 substrate 1)
- PAX8 (paired box 8)
- RIPK3 (receptor interacting serine/threonine kinase 3)

Complexes and other annotated entities (17):
- ATOH7 (atonal bHLH transcription factor 7): involved in, IEA
- BIK:BCL-w complex: involved in, IDA PMID:16697956
- BIRC2-DIABLO apoptosis modulator complex: involved in, NAS PMID:19153467
- CRL4-DCAF10 E3 ubiquitin ligase complex, CUL4A variant: involved in, NAS PMID:33898171
- CRL4-DCAF10 E3 ubiquitin ligase complex, CUL4B variant: involved in, NAS PMID:33898171
- Cyclin L1-CDK11A(p58) complex: involved in, NAS PMID:17516030
- Cyclin L1-CDK11B(p58) complex: involved in, NAS PMID:17516030
- Cyclin L2-CDK11A(p58) complex: involved in, NAS PMID:17516030
- Cyclin L2-CDK11B(p58) complex: involved in, NAS PMID:17516030
- hsa-miR-155-5p: acts upstream of, ISS (occurs in aorta; happens during response to nutrient; happens during response to cholesterol; occurs in bone marrow macrophage)
- HSALNT0045175: involved in, IEA
- HSALNT0308012: involved in, IEA
- MCL-1-BIM complex: involved in, IDA PMID:18209102
- NuA4 histone acetyltransferase complex: involved in, NAS PMID:14966270
- SCF E3 ubiquitin ligase complex, FBXL18 variant: involved in, NAS PMID:25654763
- SCF E3 ubiquitin ligase complex, FBXL7 variant: involved in, NAS PMID:25654763
- sRNA (ENSG00000278406.1): involved in, IEA

GO term: regulation of apoptotic process
Any process that modulates the occurrence or rate of cell death by apoptotic process.
Identifier: GO:0042981
Parent terms: is a regulation of programmed cell death
Regulates: regulates apoptotic process
Child terms with annotated genes: regulation of muscle cell apoptotic process (87); regulation of myeloid cell apoptotic process (22); regulation of glial cell apoptotic process (11); positive regulation of apoptotic process (489); negative regulation of apoptotic process (781); regulation of neuron apoptotic process (200); regulation of apoptosis involved in tissue homeostasis (2); regulation of apoptotic process in bone marrow cell (4); regulation of epithelial cell apoptotic process (37); regulation of fat cell apoptotic process (2); regulation of apoptotic process involved in development (6); regulation of leukocyte apoptotic process (70); regulation of anoikis (24); regulation of fibroblast apoptotic process (11); regulation of endothelial cell apoptotic process (59); regulation of mesenchymal cell apoptotic process (2); regulation of apoptotic signaling pathway (316)
